LONELINESS
Homo sapiens, Enrichr library GWAS Catalog 2025

Set type: genes mapped to variants associated with a trait
Resource: https://www.ebi.ac.uk/gwas

Genes (84):
BUD13, LAPTM5, PNLIPRP2, SUDS3, PCSK2, PSMC3, PNLIPRP1, AGAP3, OTOR, FAM120AOS, PTPRD, PREX1, PHF2, ZNFX1, KPNA2, ARSG, CAAP1, TCF4, CHMP4B, AGBL2, MTCH2, RERE, FAM120A, BPTF, FNBP4,
EXD3, HDAC9, ARFGEF2, NDUFS3, RAPSN, ADTRP, GBE1, OR5B12, CSMD1, HIVEP1, NAALADL2, OSTF1, KBTBD4, EPB41L2, TRPM6, SDC3, CARNMT1, OR9I1, PTPMT1, SRRM4, CSE1L, TENT5A, MYBPC3, NUP160, OR1S1,
ADAM12, AGBL1, SLC39A13, ERBB4, SMOC2, OR10Q1, OR5B21, FAM180B, DDX27, STAU1, OR9Q2, EDIL3, WNK2, TAOK3, MADD, OR9Q1, OR5B17, CELF1, MBD5, UBXN2B, NMUR2, SYDE1, OR1S2, AMZ2, OR5B3,
AKAP7, SPI1, NMRK1, SLC16A6, OR10W1, OR5B2, OR6Q1, CNTN6, C1QTNF4
